Gene set: negative regulation of MAP kinase activity (GO:0043407)
Species: Drosophila melanogaster
Database: FlyEnrichr library GO Biological Process GeneRIF Predicted zscore
Set type: genes predicted for the term from their co-expression with genes already linked to it

Genes (9):
aop cnk CycY kibra kuz Pak3 sqd Src42A Vang
